Organism: Xenopus laevis
Source: Alliance of Genome Resources disease annotations
Evidence codes: IEA electronic annotation

Associated genes (8):
- tgfb1.S (transforming growth factor beta 1 S homeolog): implicated via orthology, IEA based on TGFB1 (Hsa)
- il10.L (interleukin 10 L homeolog): implicated via orthology, IEA based on IL10 (Hsa)
- mthfr.L (methylenetetrahydrofolate reductase (NAD(P)H) L homeolog): implicated via orthology, IEA based on MTHFR (Hsa)
- tgfb1.L (transforming growth factor beta 1 L homeolog): implicated via orthology, IEA based on TGFB1 (Hsa)
- il10.S (interleukin 10 S homeolog): implicated via orthology, IEA based on IL10 (Hsa)
- hspd1.L (heat shock protein family D (Hsp60) member 1 L homeolog): marker via orthology, IEA based on HSPD1 (Hsa)
- hspd1.S (heat shock protein family D (Hsp60) member 1 S homeolog): marker via orthology, IEA based on HSPD1 (Hsa)
- mthfr.S (methylenetetrahydrofolate reductase (NAD(P)H) S homeolog): implicated via orthology, IEA based on MTHFR (Hsa)

Disease: aphthous stomatitis
A stomatitis characterized by the repeated formation of benign and non-contagious mouth ulcers.
Identifier: DOID:9663
Synonyms: aphtha; Aphthae; Aphthous Ulcer; aphthous ulceration; Aphthous Ulcers; Canker Sore
Parent terms: is a stomatitis
